# MATURITY ONSET DIABETES MELLITUS IN YOUNG

Organism: Homo sapiens
Source: Enrichr library ClinVar 2025
Set type: genes associated with a disease
Resource: https://www.ncbi.nlm.nih.gov/clinvar/

Genes (14):
NEUROD1, ABCC8, MAP4K2, LMNA, TH, HNF1B, KCNJ11, KLF11, INS, INS-IGF2, BLK, PDHX, HNF1A, PAX4
